GO term: viral genome replication
Species: Homo sapiens
Database: Gene Ontology annotations
Description: Any process involved directly in viral genome replication, including viral nucleotide metabolism.
Identifier: GO:0019079
Parent terms: is a viral process; part of viral life cycle
Child terms with annotated genes: viral RNA genome replication (4)
Aspect: biological process
Evidence codes: IDA direct assay; IMP mutant phenotype; NAS non-traceable author statement; TAS traceable author statement

Genes annotated directly (12):
- NFIA (nuclear factor I A): involved in, NAS PMID:7590749
- CTBP1 (C-terminal binding protein 1): involved in, TAS PMID:7479821
- LAMTOR5 (late endosomal/lysosomal adaptor, MAPK and MTOR activator 5): involved in, TAS PMID:9499022
- GRK2 (G protein-coupled receptor kinase 2): involved in, IMP PMID:23029581
- DEK (DEK proto-oncogene): involved in, TAS PMID:9050861
- CD209 (CD209 molecule): involved in, NAS PMID:11337487
- VCP (valosin containing protein): involved in, IMP PMID:22379090
- CLEC4M (C-type lectin domain family 4 member M): involved in, NAS PMID:11337487
- GAS6 (growth arrest specific 6): involved in, IDA PMID:21501828
- CTBP2 (C-terminal binding protein 2): involved in, TAS PMID:9479502
- CXCR6 (C-X-C motif chemokine receptor 6): involved in, TAS PMID:9230441
- CCL2 (C-C motif chemokine ligand 2): involved in, TAS PMID:10985244

Further genes annotated to more specific terms (4):
PCBP1 PCBP2 PCBP3 SMARCB1
